NADPH dehydrogenase activity
Rattus norvegicus, Gene Ontology annotations

Catalysis of the reaction: NADPH + H+ + acceptor = NADP+ + reduced acceptor.

Identifier: GO:0003959
Parent terms: is a oxidoreductase activity, acting on NAD(P)H
Child terms with annotated genes: quinone reductase (NADPH) activity (4); NADPH dehydrogenase (quinone) activity (8)
Aspect: molecular function
Evidence codes: IEA electronic annotation; ISO sequence orthology; ISS sequence or structural similarity

Genes annotated directly (1):
- Pyroxd1 (pyridine nucleotide-disulphide oxidoreductase domain 1): enables, IEA; ISS; ISO

Further genes annotated to more specific terms (11):
Nqo1, Cbr1, Vat1, Cbr1l1, Cbr4, Cbr1l2, Cbr3, Rtn4ip1, Vat1l, Adh4, Cryz
